# HB53 (AT5G66700) (part 1 of 3)

Organism: Arabidopsis thaliana
Source: AGRIS AtRegNet

DAP-seq targets, PMID 27203113 (7643):
AT1G50954, AT4G14900, AT3G42980, MYB4, AT3G13370, GATA12, VCS, AT3G44370, AT1G75880, AT2G10537, GH9C3, AT5G56520, AT2G17705, AT2G15850, CER1, AT2G15045, AT2G16535, MGDC, AT4G02487, AT4G03824, AT5G33285, AT5G55770, AT1G51270, ACLA-1, AT4G21570,
AT3G51410, AT5G26840, PDE327, PIP2;4, SNL3, AT5G38005, AT5G67540, AT4G00810, LOX3, AT2G13150, AT3G18773, AT2G42425, AT2G21220, AT3G29634, CKL13, AT2G47560, HB51, MPK19, TKL, CYCP4;1, AT2G14080, AT1G35745, AT5G10890, GAE6, XGD1,
NUDT20, AT5G02540, AT1G69430, TINY2, NPH4, AT3G13590, AT5G35425, AT3G14380, AT3G04903, AT2G40530, AT4G12870, AFH14, AT2G25380, GT72B1, AT5G28535, AT1G35181, ROPGAP3, JAZ8, ROXY2, AT2G14280, AT4G10480, G18F, AT5G65650, AT1G26911, AT3G23145,
AT1G33055, AT3G44935, RPK1, SOT7, AT1G70040, AT4G03570, CYCA1;1, AT3G58020, AT2G07486, MYB64, PAR2, AT5G28253, AT3G59590, LOX4, LBD33, AT5G27280, ACL, CYP71B12, PFN2, GOS12, AT1G18290, AT1G43777, AT3G04560, AT4G03660, AT1G18060,
AT5G25000, KNAT7, TTG1, LAC7, PTI1-4, AT3G52302, AT4G33710, MIR172a, AT3G13670, AT5G01200, AT4G27657, RD22, LSH7, MYB37, AT1G09500, AT3G15490, CCR2, PGR7, AT1G69150, AT3G32021, GH9B13, AT1G61030, CYP71A20, AT1G61350, AT3G63233,
AT3G22160, TAS1C, PUB29, THAS1, AT3G50280, MAKR5, AT2G27420, AT1G59950, CYP705A19, BRG2, AT3G28440, PP2-B6, AT5G26146, AT5G66260, GSTU19, AT2G29660, GH9B1, LTPG2, AT3G44970, AT2G32140, CYP705A5, AT3G22260, AT4G04426, AT1G06148, AT1G25230,
AT3G45285, UMAMIT6, AT1G52855, AT2G46670, AT3G61389, ABCI14, PUB26, BGLU31, AT5G50290, NCED2, EP1, AT2G18140, CUC3, FMO GS-OX1, AT3G42830, AT2G02960, CPL3, OPT5, AT4G16810, AGP14, AT4G26450, PP2-A12, AT1G64625, AT3G03280, AT3G43832,
ATK4, AT3G49630, ABCF5, AUF2, AT3G29740, AT1G14040, DDF1, CRK41, AT4G15050, AT3G06125, MLP43, AT5G28240, AT5G27400, AT3G29050, AFP2, GolS1, RTFL5, NHO1, AT5G53780, AT1G37038, AT5G38440, AT3G23180, AT1G10657, PROPEP6, AT2G34800,
AT1G27880, AT4G08039, PSAH-1, AT1G22570, AT5G37540, OZF2, AGP2, AT1G70750, AT2G22482, PIT1, AT2G14870, RSR4, AT5G37890, FUC95A, RWA1, AT1G62880, AT4G09160, AT1G62050, MSRB2, VAR3, AT3G01810, AT1G18000, AT1G29620, AT3G25290, AT3G19515,
ARF1, LRL2, AT5G13610, SOL1, AT1G58280, ROC2, SK 11, AT3G18952, EXPA17, CIPK26, AGL91, AT3G42200, AT5G15175, AT2G30810, AT5G19030, AT3G61690, AT1G35461, AT5G57060, SULTR4;1, CYCD4;1, AT2G25690, CKX1, CYP71B26, AT5G25590, ILR2,
AT4G07340, BGLU40, AT5G28070, RHA1, SK11, AT3G01740, AT3G54000, AT2G28060, AT4G04545, FIS1B, AT5G59530, AT1G19450, AT1G31660, AT3G59765, AT4G13455, AT1G30350, AT5G45350, TUB2, AT5G40270, AT3G27910, ABF2, GHS1, AT2G10253, NUA, AT5G34871,
AT3G10930, RD2, PHT4;3, scpl40, AT1G49840, AT1G04830, XYL4, OVA6, AT1G35780, PGDH, AT3G21540, MIR393b, AT4G13600, AT2G47540, SOS2, ICK6, CER3, AT4G15430, ACA.l, AT4G14470, AT1G09645, AT2G41130, ACA2, AT5G01215, AT4G08945,
AT1G68040, FRS10, AT1G27921, AT2G30670, KDR, AT4G28450, HMG1, AT2G20210, AT4G14650, AT4G16640, AT4G11630, AT4G20325, AT2G19582, GS2, AT5G16590, CNBT1, AT5G36296, DVL21, CIPK7, AT3G43432, Tic20-IV, AT4G08090, NF-YA4, AN3, AT3G62860,
AMP1, AT4G19500, AT1G62970, SON1, AT2G04800, AT1G64800, FSD1, AT1G31710, CYP98A3, CYTOSLEEPER, OTP81, AT4G16330, AT5G37790, AT3G02280, AT1G76010, GLTP2, AT5G07410, NST-K1, AT1G77095, RL5, AT5G63087, AT5G06280, AT2G41470, XTH30, SAUR36,
AT1G63720, AT4G34220, AT5G62360, TTL4, BG3, ACS11, AT1G54020, MUR1, PGL4, AT1G17830, NHX1, AT1G31050, AT1G23990, AT1G70160, VAG2, ACS, NFU1, CKX3, AT2G28970, AT2G03510, AT3G10470, PRN, AT1G66820, PERK1, AOP2,
AT4G32990, FAR1, AT4G14620, AT5G35603, AT2G01870, AT1G68330, AT4G02715, AT1G31940, AT2G27060, NAS3, EXL6, AT4G11320, CNGC1, AT3G59020, AT1G19968, AT1G61590, AT1G72080, DOF4.3, AT2G10720, AT1G68568, AT3G29110, AT5G09880, LCR47, RLK1, AT1G42602,
AT4G05270, ABCC5, HWI1, AT1G70581, AT4G08190, AT1G21010, AT5G39245, AT2G12680, AT2G46360, ATS, AT5G44568, AT4G16380, AT4G29905, AT1G47540, AT1G78070, ACA11, AT4G08160, AT4G19430, AT1G60010, AT5G39865, AT5G24206, CYP78A6, AT5G37620, AT2G33796, AT1G34640,
AT5G24650, AT3G07215, AT4G14746, AT2G10440, AT5G05360, ECA2, HB26, BCCP2, RPN13, MYBC1, AT5G49448, AVA-P1, AT5G56460, AT3G31980, AT4G10290, MYB116, AT3G16590, AT5G20181, GLIP3, D6PK, AT2G14247, AT5G52650, AT1G67480, AT5G48657, AT5G53100,
AT1G52190, DPBF2, AT5G42420, EXLB1, scpl25, GRL, PEN2, AT4G13030, AT1G54890, AT2G05310, NHX3, AT5G60010, AT4G33700, AT1G59960, AT4G06750, MAN2, GBF6, AT5G66050, CRF2, AT1G69130, AT5G25500, AT1G03730, NEK2, AT3G54830, NSP4,
AT4G27415, LBD5, AT2G44670, AT1G43580, NAKR3, AT1G34270, AT2G11910, AT1G65985, AT4G03728, AT1G42590, AT5G10020, G3Pp1, FRUCT5, IQD5, AT1G65483, AT4G11745, SLP3, AT3G07010, AFO, AT1G45163, LHCB2.2, CYP724A1, LCR69, AT3G21791, AT3G01860,
AT1G24405, SRF7, AT1G16250, GATA16, AT2G43670, AT3G29265, PUB45, AT1G63790, AT1G75860, AT4G15710, AT3G45680, RABA2c, AT1G61640, AT5G59770, SHI, AT3G42320, LCR81, AT2G18750, NRT1.5, AT3G27180, TET8, AT3G09735, AT5G61660, KNAT6, AT2G12390,
PER64, MIR858a, AHG1, AT3G23650, AT3G51290, AT3G54190, AT4G29090, AT3G59890, AT5G47060, AT3G57790, AT1G48745, FLA5, BRG1, AT4G22730, AT3G30520, IDL4, AT5G19090, AT1G36880, CBSX6, AT5G02550, AT3G02790, AT3G56200, AT1G66540, AT1G63410, AT3G44940,
NRPD1A, AT3G43950, AT3G43740, SKOR, BOP2, PIP5K2, AT5G18310, AT2G31540, AT5G27530, JAL34, AT3G15359, AT5G19890, AT3G21100, AT3G42433, AT1G79170, AT2G03490, TPS10, AT2G02440, AT1G24530, RHB1A, SMZ, AT5G66550, PLDALPHA3, AT1G61900, SNF7.1,
ASG5, AT5G60470, AT2G07042, CCD8, FP3, AT1G57980, HVA22C, AT1G51480, AT2G27389, AT4G19370, AT1G26270, CNGC4, AT4G09170, AT5G53320, AT3G26445, AT1G11690, AT5G39471, WRI4, LCR4, AT1G44542, AT5G35688, TPS13, AT4G05490, VEL3, AT1G11120,
AT4G21910, AT1G08590, AT1G19460, MGD2, AT4G08360, MIR823, AT1G61160, AFB3, AT5G02420, AT3G43830, AT2G20740, AT5G44578, AT1G35700, AT4G30990, AT2G10260, GLL22, NP2, AT3G45570, LTP, AT1G63880, AT3G27950, AT5G41670, CYP71B30P, AT5G17630, CYP71B7,
DAG1, AT2G11005, SRP2, AT2G13190, HTA11, AT5G65590, CSLA03, AT1G49850, AT3G46186, AT5G19875, AT1G36070, AT3G03610, AT4G37100, AT5G24180, PUP19, AT4G08136, AT3G09020, AT1G20890, NAXT1, AT2G17500, AT2G44390, PHB, AT1G13380, AT5G51105, ARF10,
AT1G70518, AT4G37570, AT3G13480, AT2G15740, LPR2, FBS3, CSLC12, AT1G34500, AT4G26190, AT3G16530, AT4G20200, AT3G46110, AT2G17880, AT5G45120, AT4G37660, AT5G18940, AT2G21727, AT1G31166, NQR, AT4G10330, AT1G67660, AT5G26670, CDPK19, sks12, AT5G35370,
AT4G31875, CER4, ABCG8, AT4G26650, AT2G23060, LBD20, AT2G39975, MIR172c, AT4G04130, FMA, AT5G53486, AT5G56840, AT4G08028, AT4G28830, AT1G56270, NAC096, PAA1, AT1G44094, MYB2, AT3G48660, AT2G45412, RAB7A, AT-HSFB2B, AT1G32700, TPPE,
MIR869, AT5G44840, AT4G12520, AT3G24490, AT3G45210, AT5G43120, AT2G38500, AT5G09463, AT5G05060, ARD3, AT4G11410, AT1G75900, AT2G14206, AT5G34925, RALFL4, PGY2, AT2G43730, AT5G40800, AT3G14220, ATSPS4F, AT3G28950, PHT4;5, AT1G21525, AT5G07770, AT3G57000,
AT2G04063, DOF6, AT3G29690, AT4G11190, ZFP1, AT5G15710, bHLH071, BGLU25, AT4G37700, AGL42, CSLB02, AT5G20885, NIC3, AT2G44500, AT3G51660, LSH10, RLK902, GSL10, NUC, AT2G23755, AT4G13245, MYB47, KCS5, AT5G28600, TET3,
AT3G06180, AT1G23052, AT2G43150, AT5G41660, AAP4, AT5G15820, HB25, AT1G77682, AT3G29152, AT5G57655, CSLB04, AT5G14480, LGT9, AT1G37020, GALS3, AT5G50910, AT2G21725, APRR6, AT5G10540, AT5G54360, AT3G15900, DAR6, AT1G29025, AT3G26872, AT2G36410,
PD1, NST1, AT4G34800, AT1G59740, CYP71A25, AT4G08275, AT1G31440, ST4A, AT5G37330, EMB2247, COPT3, LACS9, VRN5, AT1G18871, AT1G51340, AT3G19070, AT1G09935, AT5G03830, AT3G44830, NAC075, AT3G59950, WRKY2, AT5G17900, NOGC1, AT5G03345,
HT1, TTN7, AT5G52150, AT2G31740, NAC023, LUP5, WRKY62, YLS9, AT3G26805, ENODL12, AT5G28056, ATA1, AT3G53190, AT1G52140, NAC058, AT3G25630, FAH2, AT1G20816, AT5G48830, AT1G59835, AT1G12500, AT1G57740, PTF1, SZF1, AT4G16450,
DEAR3, AT3G46310, AT1G45688, AT2G12500, AT1G04490, AT5G18550, PI, AT1G73850, AT3G01250, NF-YA5, AT3G32305, AT5G21110, AT5G28820, AT3G49350, AT2G01080, RIPK, AT5G48675, AT2G04680, AT3G28520, AT5G48210, GALS1, AT4G25610, AT3G57400, AT3G29120, ICE1,
ZFP5, AT5G27730, CDC20.2, UKL3, BGLU27, AT2G03250, EMB2816, ORP2A, AT1G12390, AT4G01925, AT1G60730, AT5G03750, AT3G07840, AT5G11850, AT5G61510, CYP706A2, PP2-A11, AT2G04180, AAP5, MES16, AT5G21378, AT1G61880, AT3G06130, TIM17-1, AT2G11440,
CHIA, AT1G27090, AT2G04210, AT4G23970, AT4G08267, AT5G47490, STR16, EXO70F1, ASL15, PUB19, AT4G10220, AT5G55896, AT5G27606, AT1G14780, AT2G03790, AT5G46070, AGL78, FIM5, AT3G52530, AT1G54955, PCAP1, AT5G10504, AT2G38330, MET1, ICS2,
AT3G17060, AT3G44175, AT5G49800, NTMC2T6.2, EMB2773, FLA14, AT4G03950, AT5G35780, AT3G18779, UMAMIT36, MIR166f, ATG12A, AT4G09670, AT1G27570, AT5G37476, AT1G80910, AT2G28671, AT3G56390, WOL, NAC2, AT5G61970, AT4G37820, AT5G64120, ASA2, AT2G41160,
AT3G48550, PPOX, NSL1, AGL21, AT4G06637, AT2G40200, PAL2, AT2G40980, ZPR4, AT1G78400, MIR163, AT2G32970, AT1G51130, AT2G43800, CXE20, SYTA, AT1G64910, AT5G53742, AT5G36900, CYP705A30, UKL5, CPK4, AT3G27510, AT3G31909, MYB83,
AT5G03140, AT1G35210, AT3G17050, AT3G50350, AT1G67590, NAS4, AT5G28285, OMTF3, AT5G63135, AT3G13650, ARFB1A, THIC, AT2G06240, AT2G35220, COV1, CID3, AT1G65875, FUS3, AT2G18690, AFB4, IRX12, PCR2, UBQ7, AT4G09500, LSU4,
AT4G17585, AT4G05160, AT2G32240, AT1G72500, XTH24, AT2G01680, AT2G15250, JAL33, AT2G22460, ASML2, DL1D, AT5G02025, AT4G23490, NAC019, AT4G25410, IDD11, AT4G08336, PFA-DSP2, WRKY23, AT1G10690, AT3G28530, AT5G42200, GUT15, UGT78D2, AT3G21080,
AT4G04985, AT5G22430, AT5G37017, HDA6, AT5G52430, RLP51, AT2G42180, AT5G27850, QRT2, WRKY70, AT3G50800, AT5G44830, AtPOT1b, AT2G20420, RTFL7, AT4G09630, AT5G28920, AT1G05290, AT3G55390, AT5G63690, AT5G10960, NGA3, AT4G10320, AT5G06770, AT2G11600,
MYB22, AT3G03550, GRF11, AT4G10390, AT3G26530, HKL3, ISA1, UGT74F2, DEAR2, RH8, AT5G41720, TBL26, BOR1, NDPK1, CAM2, NRPE3B, AT1G44030, AT3G53830, LCR46, AT2G21830, RD20, AT5G62460, AT2G05020, GulLO2, HXK3,
AT5G08010, AT1G15670, HDA7, CRCK2, AT5G40450, PSI-P, AT2G32430, AT5G08450, AT1G47405, AT2G25482, AT1G61670, AT1G61750, AT3G45120, HIK, AT5G63065, MAD1, AT2G05642, ABCF1, EIR1, RCAR3, bHLH115, KCS2, Cand1, AT2G26340, AT1G14580,
Erv1, AT1G31130, GolS4, AT3G61198, PRE5, AT3G18940, ERF11, AT5G49090, UPL4, SOFL2, AT1G45904, HDG9, AT2G20605, CYP51G1, AT2G30930, AT3G49210, AT5G43066, EXPA14, MEE66, ATL4, SAG21, AT5G11570, ATMAP65-6, IDD14, RS40,
PAT1, PGR5, AT1G68300, AT5G38690, AT2G15025, AT2G03370, AT1G24250, ABCG12, AT3G23175, AT5G02330, AT4G21445, AT5G28000, AT4G11870, AT3G06990, AT1G51050, AT2G07580, AT4G39195, AT5G39110, AT4G02900, AT3G27100, AT1G60760, AT5G37960, AT3G11230, AT1G68500, AT2G42660,
ASP3, AT3G61980, AT5G33715, AT3G21770, ACC1, AT1G19397, AT3G03776, AT1G55750, GTE7, AT2G40910, RALFL27, CLC-B, NIP6;1, AT5G01210, AT2G34315, FAS2, HVA22G, NRPB6B, AT4G22760, AT1G30140, AT1G58090, CAL, CRK36, GSTU25, AT1G80470,
MIR865, QWRF2, AT4G22020, ERF38, AT4G21745, AT5G04090, AT5G48570, AT3G49115, AT5G45850, ZIFL1, AT1G66450, MAPKKK14, LTP4, ATH1, AT5G15570, STRS1, AT1G48290, ckl10, FBH1, AT3G33595, GSTU26, AGP10, AT3G17740, KCS8, AT5G09461,
AT4G03010, AT1G30190, AT2G27700, EMB3135, AT3G47341, AT5G63085, HCF106, AT1G44224, AT5G35698, AT2G30615, AT5G60090, AT5G56960, SPA4, SDR2, SGT1B, QUL2, TMO6, AT5G45210, OXS2, AT3G12390, EDA32, AT4G19510, AT5G44860, AT5G11325, DMS3,
ERL1, AT1G46192, AT4G35785, AT3G15670, AT2G28490, GILT, AT5G03660, AT2G22805, AT1G36445, AT3G22550, PFK1, AT1G55450, AT2G34160, ARR11, AT2G17150, AT2G03330, AT1G07985, AT5G24600, CHX3, AT3G57420, AT5G01710, AT1G55205, BNQ3, SPL9, AT3G25810,
AT4G26660, AT3G45200, YUC7, AT3G62820, AT2G42300, AT2G36030, LPP3, AT5G64980, HB32, CYP81D3, AT1G54095, DIN9, BIL4, AT4G34555, AT3G21805, AT5G26582, AT1G78095, AT4G25620, CIPK25, AT1G42700, AT2G11015, NFU3, AT1G14590, AT1G22540, AT3G30790,
AT1G16860, AT4G08340, AT2G15410, BAG5, AT5G52420, AT5G56850, AT4G08691, AT5G59490, MIR165b, AT1G32970, AT4G36790, ANT, AT2G15555, AT3G42712, AT3G30335, AT2G12325, AT1G57565, UMAMIT32, AT3G46270, SWEETIE, ACS5, WSIP2, CYP78A7, SBT4.13, AT2G10256,
Y14, AT5G40860, BGAL1, MBP1, AT4G37380, RPT2a, MLP28, AT3G15690, EXT3, AT4G04590, LBO1, AT2G12461, AT4G36600, AT2G03972, TBL27, AT2G24040, TPS04, AT5G62750, AT2G23790, AGL62, IAA11, AT3G43583, NAC074, AT1G62420, CYCB2;1,
BGLU32, AT1G36100, AT5G66650, AT1G28135, VPS24.1, AT1G23950, AT5G49860, AT4G31320, AT1G31780, ACT8, AT5G25280, CVP2, AT2G10870, AT1G61795, AT3G33058, BAG2, AT1G02890, LCR14, AT2G06845, SAG29, MIRO2, AT4G34400, AT1G71695, AT2G04622, ABCG38,
AT1G67250, AT5G57391, AT2G21780, AT2G16015, AT2G18540, VSP2, GSR 1, ATL4H, VDAC2, TTN8, AT1G10740, AT1G69485, AT3G18280, AT5G47225, AT5G36130, HXK1, LATE, MYB105, AT3G29220, HAK5, AT4G15270, AT2G07360, ACT4, AT1G63560, VHA-A1,
AT5G24790, AT1G08350, AT1G44770, AT5G57510, AT1G78720, AT5G45650, AT5G39630, AT1G55550, AT3G43850, AT3G13340, CKX7, AT4G14622, AT1G47480, AT5G33420, LCR34, AT1G13930, MYC2, AT2G40004, AT5G34500, AT2G33780, AT5G26130, ERD5, AT2G32520, AT4G22545, AT5G38895,
RIK, TIP4;1, LSH6, AT3G12830, AT5G46010, PROPEP2, EMB2296, AT1G74680, AT5G47530, DRD1, AT1G42470, AT2G46995, AT1G62863, AT4G21740, CYP707A3, BGLU46, AT3G57010, PKp3, PDLP8, EMB269, HPT1, MYB42, AT1G58390, AT1G56710, BZIP60,
AT4G02930, ANNAT4, AT5G47940, AT2G16810, EXL3, NPQ4, EPF2, AT5G51260, alpha-ADR, HB-3, AT2G14520, AT2G25312, LAX1, AT5G35926, AT5G19050, PSK3, AT5G25270, AT4G25400, AT3G53400, ACAT2, AT3G43660, AP2, AT2G16405, AT5G28940, AT3G28270,
NGA1, AT5G47435, AGO5, ACD6, AT1G67270, AT3G43425, HAP13, AT1G60110, AT1G66090, AT1G55050, AT5G44820, AT1G76230, MYB305, AT4G19670, PEL1, AT5G49250, ZIP7, COBL6, AT2G22380, HMGA, AT1G69460, AT5G43745, AT3G50560, LBD35, GA1,
EDA39, AT1G49960, AT1G43000, AT1G15090, AT3G03670, SYP71, AT1G21510, AT3G05545, AT1G78250, SAG20, AT2G30700, AT3G44245, AT1G32583, SCRL8, AT2G05970, NRT2.5, XTH14, GR-RBP2, AT5G45630, AT1G48070, GC4, AT5G58530, AT1G13635, EXO70D1, AT1G37113,
CYP702A3, AT5G24155, SAUR21, AT5G35802, AT4G08878, BTI3, AT1G19110, AT2G15580, AT1G01890, AT3G17430, TCX2, RALF23, AT4G16765, PR1, YUC1, AT1G08032, APK2A, SPS2, SWEET14, AT4G39404, AT1G28080, ARGAH1, AT4G09875, AGL49, LCR29,
AT5G03668, UBP19, AT5G12950, AT1G23300, AT3G21960, AT3G42806, OFP13, RLP21, scpl18, AT3G14490, AT1G59535, AT5G57480, AT5G23100, AT1G58460, MEE62, SCAMP3, AT4G08630, AT4G04693, AT5G62860, AT5G66440, AT4G31470, AT4G08260, AT5G47380, AT1G43715, BZIP27,
NPG1, AT4G07324, RVE1, AT2G15830, AT1G24300, AT5G25400, AT3G10900, LHT7, AT3G47170, NAC012, UGT78D3, AT1G13680, AT1G63100, AT2G46375, AGL31, PK3, AT4G24760, AT2G17760, ENODL14, AT1G26550, AT3G29033, KLCR2, AT1G36190, AT1G66460, UXS3,
DUR, AT2G03958, AT3G48770, AT1G33420, AT3G29260, AT4G23110, AT5G08440, AT2G31370, AT5G44590, AT5G23280, AT3G29077, TBL19, LCR73, AT3G55665, UGT78D1, PLC1, BSMT1, EDD1, AT1G43330, AT1G64340, AT1G43660, PMD1, PARVUS, AT1G23720, AT1G36130,
AT2G22795, MYB87, KCS21, AT2G39390, AT5G52890, AT1G19025, AT5G22390, AT1G52460, NIT3, AT5G27500, Prx37, AT4G10470, PARP1, SPL4, TDT, EIL3, AT5G55180, AT2G23330, AT4G08530, AT5G42910, AT1G70000, SRS3, NIP3;1, AT1G17150, AT5G24320,
AT4G35710, IAGLU, LCR17, AT3G31365, AT4G09647, AT5G15750, CLE44, AT5G44020, MIOX4, LCR38, AT1G61740, AT4G18282, AT2G47010, AT1G20735, UNE2, NAC088, AT5G65660, AT2G04080, MIR167a, AT1G31540, AT3G17580, AT3G20010, AT1G43980, AT5G11090, SYP125,
NHX2, AT5G50150, AT4G22120, AT1G66045, AT5G46170, TPR7, AT1G56490, AT4G16447, HSF4, AT3G02010, AT2G29810, AT2G15600, RTFL20, AT3G13277, AT3G55590, IPK1, ANNAT3, PK1B, AT2G02830, AT3G27210, ELF4-L3, RbcX1, AT2G21300, AT2G43860, MIR776,
AT1G52857, AT5G27238, AT1G33530, MNP, NEK6, AT1G43940, AT5G24170, SKS6, AT4G18000, CYCA2;3, AT2G06750, AT4G17020, SBT4.12, AT1G59885, MYB76, ATPI4K ALPHA, AT2G34700, AT5G67490, NTRA, Z-ISO, AT2G37140, AT1G77580, AT4G21895, ZFP6, AT1G26930,
AT4G01920, AT1G05650, AT3G28800, AT5G61340, AT3G13510, NPC3, AT2G30270, AT3G24480, NRT1:2, AT4G15056, AT4G21437, GLIP1, SPL7, AT2G40240, SHN3, CSLC6, AO, AT5G25940, AAP8, AT1G50603, AT4G36370, AT5G38230, AT5G38750, AT1G67640, NDB3,
AT4G34420, AT3G57800, AT3G03730, AT5G42635, TCP12, AT3G19940, AT1G45010, MYB39, AT2G22760, GDI2, CAM5, AT4G13400, TBL28, AT3G28110, AT1G35995, CYP78A5, AT2G27950, AT4G08110, AT5G21105, ADF3, TRM28, AT4G16240, AT2G23700, CYP705A3, AT5G05890,
MYB63, WRKY41, NSH3, AT5G53050, AT2G07700, AT3G19000, AT5G01075, AT1G50060, AT5G13250, AT2G27540, AT1G58110, AT5G27460, AT5G58390, AT3G42900, AT5G26620, KAN3, AT2G12935, AT1G48090, AT1G03106, AT4G19160, PLA2A, ANT1, AT4G38660, AT3G53680, AT1G61330,
AT2G02700, EXO70E1, AT4G30740, ETC2, AT3G17130, AT5G20860, NAC038, AT1G27050, AT2G04790, MEE44, UMAMIT41, ATBETAFRUCT4, AT2G25270, Hsp89.1, pBRP2, LCR36, AT3G43490, AT4G07747, AT1G67750, PIP2B, AT5G26090, BBX28, AT2G07100, AT5G42504, AT3G23940,
AT5G18260, AT2G05790, AT1G63010, PSBY, AT5G47070, GAE5, TBL2, CSLB03, MLP423, MCT1, APS1, YUC4, AT2G16050, HB24, AT4G20210, AT2G37840, AT2G36210, AT2G11460, SCPL51, CYP81F4, AT2G17490, AT3G07950, ACT1, IVD, PGSIP3,
HEXO2, MES17, AT5G11310, AT4G37240, IMD1, AT2G40560, AT2G11450, AT5G16340, AT5G66820, AT3G42100, AT4G06616, RALFL9, AT5G67245, AT5G08075, AT3G30190, DML3, ELF5A-1, AT4G27360, JAZ4, AT2G03960, IBH1, AT1G43195, IGMT2, FIE, AT3G49830,
XYP2, AT1G15120, AT1G61180, FIP1, AT4G19220, RALFL30, MAKR3, MIR164c, BAP2, DWF1, AT1G06990, PUM23, AT4G11340, IDL3, AT5G33251, VFB1, AT1G67760, AT4G12990, AT1G52610, AT1G22330, PAP11, AT2G19360, RD21B, AT3G28610, AT5G26020,
PMT6, AT5G63905, LCR16, WRKY34, AT1G41840, ALDH3H1, AT4G27870, AZG2, LCR27, AT3G62950, CAD5, AT1G59970, AT1G66900, HINT 2, AT5G42210, AT1G23330, AT4G21360, AT5G01660, AT4G09830, ARSK1, E12A11, AT5G27430, AT1G25320, AT3G25495, AT3G51330,
AT3G31367, AOX1A, AT5G67430, AT4G23120, AT3G01202, NRT1.6, AT5G38210, AT1G74940, AT2G30540, AT5G27690, SPH1, SLAH3, AT5G06990, AT2G41670, MOB1-like, MVP1, RECQL2, AT1G26799, EXP26, GATA6, AGL53, CYCD2;1, CRCK1, AT2G29670, AST91,
AT5G46150, CAT6, RAP2.2, LCR49, AT2G34200, AT3G61480, KNAT4, AT3G27520, AAO2, CYP84A4, PGSIP4, AT2G10921, AT2G14110, IPT2, AT3G28918, AT2G41270, HXK2, AT4G23432, AT5G23027, HB23, AT1G26620, AT1G11660, AT5G28050, AT5G11580, AT1G28090,
AT3G53270, AT3G29773, AT1G11210, AT2G11830, AT3G42700, AT5G44570, CAM6, AT3G29105, AT4G05475, NdhL, AT4G06744, ICK5, AT1G14686, AT4G19530, ELIP1, AT5G45275, AT3G55420, AT1G26730, AT5G15990, AT5G26350, AT1G07485, AT4G33800, WAT1, AT1G68390, NCED9,
WIT2, RNS1, AT2G19410, SIP1A, LRL1, PHT1;5, AT3G05220, AT5G22990, CNX7, MYB61, AT3G20490, AT1G61650, SCRL16, CCD7, AT4G39190, SOG1, AGL72, ABCG37, CIPK1, TRM22, CRY1, AT5G53420, ECS1, AT4G08953, AT4G01650,
CYP71B35, AT5G33436, AT3G17500, AT5G50012, AT4G29620, AT3G22961, FLA1, HTA6, AT5G57670, AT2G17680, AT3G21710, CSLC5, AT5G56920, AT1G21830, AT3G43573, AT1G58150, ZCF37, AT1G67340, PRP40A, AT1G64840, EMB25, AT5G45030, BBD1, NAKR2, FMO GS-OX3,
AT5G45510, AT5G33075, CYP94C1, AT1G36490, AT3G23060, AT3G28010, AT2G23920, MYB115, AT1G23240, AT4G39600, AT5G38130, AT3G22150, SURF1, AT1G23170, AT3G61790, AIG2, MIR166b, ABCG25, HCF136, ABCG22, CYP51G2, AT3G42206, AT4G12820, AT3G17110, AT2G35880,
WRKY51, KCS13, NAC3, AT4G30180, AT3G62970, AT3G31320, DRNL, AT3G51200, AT5G38192, PYD1, AT4G04990, AT5G25210, AT4G08200, AT3G25870, AT5G48110, AT3G58510, HISN6B, NLM1, AT1G27030, AT4G30010, AT3G29636, AT2G39400, AT2G27770, AT1G36035, ZF14,
AT3G28560, AT1G30710, AT3G16280, SFR2, SAHH2, AT5G41401, YAK1, AT2G04170, AT3G44117, AT1G47910, ALPHA DOX2, AT3G30170, AT2G44940, CYCB1;4, AT3G45620, AT3G32052, STM, AT5G03930, WES1, AT5G67390, AT4G32090, PAP19, BS1, AT2G05752, AT2G14690,
AT5G36226, PEPR1, AT5G10770, ABCB19, AT1G21440, AT2G18890, AT5G01380, AT1G69860, AT3G08490, AT1G26680, AT1G16950, AT5G52820, AT5G04020, SUC2, AT1G76880, AT3G10090, AT3G45955, RAN4, AT2G05250, AT3G30214, GLP5, AT4G25433, AT4G17210, AT2G36950, AO1,
KIN1, RMA1, VIIIB, PGLCT, AT3G43430, AT1G16020, GAMT1, AT2G05133, AT1G30760, AT3G22142, AT3G54880, AT5G15995, AT2G26110, AT5G47980, AT1G56553, AT2G43490, UGT72E1, AT5G45840, HAM1, BSK5, PAO2, AT3G18410, GONST4, WIN2, AMT1;3,
AT2G29995, BSK11, AT1G25550, RING, AT4G25020, AT3G48650, AT5G44580, AT5G25990, CESA10, AT2G05518, SIP2;1, AT5G37610, CYP77B1, PFA-DSP4, AT5G38010, AT1G30470, AT1G76480, AT5G42690, AT1G48800, FAB1B, AT5G40320, SCPL45, ATCSLB05, AT2G22530, AT2G05812,
AT1G72240, AT4G10450, CYT1, AT5G48500, AT3G43310, IDD4, AT4G19450, GH9B10, RFO1, AT1G63870, AT5G06800, AT1G60310, SUP, ELF4-L2, AT2G31240, AT5G35460, AGL33, AT3G42714, EOL1, AT3G05860, CYP83B1, BOB1, PAO4, AT1G64180, AT4G16270,
AT3G23040, AT3G46770, AT2G31990, AT5G03320, EXPA4, CESA5, AT4G14105, AT1G51990, AT5G07675, TSA1, AT4G28740, SEC3B, AT5G24570, MES10, AT4G32160, AT3G03828, PUM10, LAC11, AT1G17960, AGL38, AT5G11910, AT1G64590, AT3G15810, CRK39, COR413-PM2,
AT4G13710, MAP18, AT2G07744, RALFL15, AT4G08692, AT5G22580, AT3G04920, AT1G31380, AT2G27660, AT1G61830, AT4G38520, XRI1, AT1G69680, AT3G59580, ACS10, GASA4, AT1G07680, AT1G75070, APC10, AT5G19257, AT3G24065, AT2G12650, AT5G54130, AT3G15630, AT1G53050,
AT4G00390, AT1G26370, KNAT3, VHA-A2, AT2G07240, WRKY31, AT5G32630, AT2G28085, AT5G64100, FD3, AT1G69760, AT3G01324, AT5G13548, AFB2, AT2G42040, AT1G15560, AT2G39210, AT3G47280, JAL31, AT2G46420, ARF11, AT2G26750, GH9C2, AT3G18360, AT1G29290,
BCA4, AT2G21640, LEP, AT2G25185, AT2G27320, AT1G31040, AT5G42232, CPK6, AT1G62760, AT1G30820, TPPJ, AT1G52565, AT2G21420, AT3G43670, AT1G09160, AT3G43005, LTP5, AT2G06930, AT5G16090, AT3G19200, MAPKKK15, SIP3, AT4G08025, AT1G08610, AT1G27660,
AT1G36940, ZIP2, AT1G06830, AT2G31490, AT2G11390, PUB18, AT4G01960, AT4G29100, AT1G37000, AT5G02580, AT5G22100, AT1G02320, KAN2, AT5G54350, FHY1, AT1G73580, TCP8, UBP15, AT3G62000, AT1G47625, AT5G39220, AT1G74830, AT1G76620, AT2G47550, AT1G70770,
AT5G26300, AT3G42870, AT4G11550, 5PTASE11, AT4G37280, GATL3, AT1G56242, FUT12, WOX2, ERF6, PGAZAT, AT1G50630, IAA15, CYP71B33, AT2G15170, AT4G04630, BZIP9, AT3G04540, CAF1, AT1G05140, ADF1, AT5G27345, AT5G63940, AT2G19806, AT1G28304,
ABCB1, LBD37, AT2G10500, EDA12, SCO3, AT4G21903, HB4, AT1G02990, AT3G30560, AT5G02640, AT1G79420, AT1G36910, AT2G03740, SBT3.12, emb1579, AtMYB103, PSF1, AT5G28550, AT4G23050, TIM44-2, AT2G23834, AT2G16250, AT2G16905, ABCA2, AT5G52882,
AT1G62370, AT1G33850, NDA2, AT5G28052, AT1G31319, NPC1, TBL8, LCR45, GID1B, KCS12, EHD2, AT1G51810, MED9, SCPL13, CNGC17, AT4G30020, AT5G22090, AT5G65180, AT5G44572, PIPK10, AT3G30122, AT1G44890, TH1, HAI3, NdhT,
CID12, AT3G13270, ACS7, AT3G45110, AT1G63850, AT1G33130, SGR5, AT2G20463, RBL4, CKX5, GH9B15, AT1G14930, AT3G26486, AT4G08876, AT3G44090, AT3G30745, AT5G28065, VOZ1, AT3G30220, MIR405a, AT5G03310, AT1G72070, AT2G06580, AT2G20050, QRT1,
AT2G34670, AT1G78310, AT3G50665, AT3G52660, AT5G37175, ROT4, AT2G18070, MSI3, AT3G59680, AT5G46295, EXO70A1, CLE5, AT1G52905, PERK2, AT1G75717, UMAMIT38, ATCTH, AT2G44120, RRA3, AT2G37435, PLDBETA2, AT1G34300, AT4G08680, GONST3, AT2G33509,
VND1, LCR, AT5G60760, ACC2, LOV1, AT4G14695, AT4G08510, AT1G01490, AT1G32160, AT2G10490, TPR16, AT1G77700, AT2G03360, AT2G45460, TT5, SDR4, AT1G49730, AT4G12980, AT1G73490, STP2, AT4G18823, AT4G19410, TK1b, AT1G78480, AT4G12740,
AT4G38690, AT2G07120, MYB96, AT5G06050, HAC2, ACD11, KAN, AT1G42980, AT1G57760, UMAMIT45, AT1G03610, SRF3, AT2G42100, AT5G26220, AT1G76600, AT3G45230, XTH26, KUP10, ATSK12, AT3G02750, AT1G47860, AT5G64816, AT2G11210, AT1G22180, AT1G62290,
CYCA2;1, TRM23, CSLC04, HVA22J, AT2G14060, FUT9, AT3G17225, AT1G66890, AT5G23700, SAH7, AT5G35416, AT5G02090, AT1G76870, AT4G15390, AT1G48670, AT3G43020, AT2G40120, GAUT11, GPDHp, RAP2.6, AT4G04601, AT3G25805, AT3G01620, AT1G29650, ACR4,
DCL1, AT4G02005, AT1G26860, AT4G30090, AT3G47630, MYB122, MMT, AT4G05632, CYP71A12, AT3G56408, AT3G51050, OPS, AT3G11130, AT3G45755, ABCG4, AT4G05586, LTP6, AT2G44830, HIPP22, AT1G06330, bZIP7, WNK2, AT4G11430, AT5G24480, HMT-1,
SBE2.1, AT5G23400, CPK21, CYSB, ZW9, ATERDJ2A, XDH2, AT2G44070, AFP1, GDU4, AT2G45610, AT3G33055, AT4G04635, AT5G19095, CIPK3, ABCG15, AT4G02733, HB22, AT4G23000, AT4G07786, AT5G18130, AT1G36060, AT1G67820, HUA1, LCR48
